Norcantharidin
Homo sapiens, DSigDB

Evidence: ChEMBL activity

Targets (3):
- KDM4E (lysine demethylase 4E): Potency 22387.2 nM
- PPP1CA (protein phosphatase 1 catalytic subunit alpha): IC50 2832.0 nM
- PPP5C (protein phosphatase 5 catalytic subunit): IC50 2567.0 nM
